Natural killer cell, Bladder mucosa
Mus musculus, CellMarker 2.0

Cell Ontology: CL:0000623
Papers: Single-cell analysis reveals urothelial cell heterogeneity and regenerative cues following cyclophosphamide-induced bladder injury. Cell death & disease 2021 (PMID 33953164)
Tissue: Bladder mucosa
Condition: normal

Marker genes (2):
- Ltb (lymphotoxin B): experiment (PMID 33953164)
- Hcst (hematopoietic cell signal transducer): experiment (PMID 33953164)
